# desD neuron

Organism: Drosophila melanogaster
Source: FlyBase phenotype annotations (phenotypic class, or the anatomical structure affected)

Sensory neuron of the larval peripheral nervous system that innervates a dorsal external sense (des) organ. These neurons are found in the thoracic and abdominal segments, they are relatively dorsal within the des cluster, dorsal to desC (Dambly-Chaudiere and Ghysen, 1986).

Genes whose perturbation gives this phenotype (1):
- vvl (ventral veins lacking): vvl<unspecified> PMID:12702660

Identifier: FBbt:00002002
Parent terms: is a larval intersegmental nerve sensory neuron; is a larval external sense organ sensory neuron
Child terms with annotated genes: abdominal desD neuron (1)
